Lymphedema
Homo sapiens, Enrichr library DisGeNET

Set type: genes associated with a disease
Resource: https://www.disgenet.org

Genes (49):
- ABCC9 (ATP binding cassette subfamily C member 9)
- ADAMTS3 (ADAM metallopeptidase with thrombospondin type 1 motif 3)
- AKT1 (AKT serine/threonine kinase 1)
- ALG8 (ALG8 alpha-1,3-glucosyltransferase)
- ANTXR2 (ANTXR cell adhesion molecule 2)
- BRAF (B-Raf proto-oncogene, serine/threonine kinase)
- BRCA2 (BRCA2 DNA repair associated)
- CCBE1 (collagen and calcium binding EGF domains 1)
- CCL21 (C-C motif chemokine ligand 21)
- CDK5 (cyclin dependent kinase 5)
- CYP2A6 (cytochrome P450 family 2 subfamily A member 6)
- DCLK3 (doublecortin like kinase 3)
- F5 (coagulation factor V)
- FAT4 (FAT atypical cadherin 4)
- FLT4 (fms related receptor tyrosine kinase 4)
- FOXC2 (forkhead box C2)
- GATA2 (GATA binding protein 2)
- GJA1 (gap junction protein alpha 1)
- GJC2 (gap junction protein gamma 2)
- GLA (galactosidase alpha)
- GUSB (glucuronidase beta)
- HGF (hepatocyte growth factor)
- IKBKG (inhibitor of nuclear factor kappa B kinase regulatory subunit gamma)
- IL6 (interleukin 6)
- INPPL1 (inositol polyphosphate phosphatase like 1)
- KIF11 (kinesin family member 11)
- KIF7 (kinesin family member 7)
- LBR (lamin B receptor)
- LCS1 (lymphedema-cholestasis syndrome 1)
- MAP2K1 (mitogen-activated protein kinase kinase 1)
- MET (MET proto-oncogene, receptor tyrosine kinase)
- MPI (mannose phosphate isomerase)
- MYC (MYC proto-oncogene, bHLH transcription factor)
- NAGA (alpha-N-acetylgalactosaminidase)
- PAFAH1B1 (platelet activating factor acetylhydrolase 1b regulatory subunit 1)
- PIEZO1 (piezo type mechanosensitive ion channel component 1 (Er blood group))
- PTEN (phosphatase and tensin homolog)
- PTPN11 (protein tyrosine phosphatase non-receptor type 11)
- PTPN14 (protein tyrosine phosphatase non-receptor type 14)
- SF3B1 (splicing factor 3b subunit 1)
- SHANK3 (SH3 and multiple ankyrin repeat domains 3)
- SHOX (SHOX homeobox)
- SLC35D1 (solute carrier family 35 member D1)
- SOX18 (SRY-box transcription factor 18)
- TET2 (tet methylcytosine dioxygenase 2)
- VEGFA (vascular endothelial growth factor A)
- VEGFC (vascular endothelial growth factor C)
- VEGFD (vascular endothelial growth factor D)
- YWHAE (tyrosine 3-monooxygenase/tryptophan 5-monooxygenase activation protein epsilon)
